# osteoarthritis

Organism: Homo sapiens
Source: Harmonizome dataset GeneRIF Biological Term Annotations
Set type: biological term
Association: gene-biological term associations from literature-supported statements describing functions of genes
Measurement: association by literature curation

A progressive, degenerative joint disease, the most common form of arthritis, especially in older persons. The disease is thought to result not from the aging process but from biochemical changes and biomechanical stresses affecting articular cartilage. In the foreign literature it is often called osteoarthrosis deformans. (Experimental Factor Ontology, EFO_0002506)

Genes (314):
ACAN ACE ADAM12 ADAM15 ADAM8 ADAMTS14 ADAMTS4 ADAMTS5 ADIPOQ ADIPOR1 AGER AHSG ALDH1A2 ALOX15 ANP32A APLN APOA1 APOB ASPN ATF3 B2M B4GALT1 BAG1 BAG6 BBC3
BCL2L1 BCL2L11 BDNF BGLAP BMP4 BMP5 BMP7 BTNL2 CA1 CALCA CALM1 CALM2 CAT CCL11 CCL2 CCL20 CCL21 CCL5 CCN2 CCN4 CCN6 CCR6 CD247 CD44 CD53
CHAT CHGA CHI3L1 CHRNA7 CHUK CILP2 CNR1 CNR2 COG5 COL11A1 COL1A1 COL2A1 COL6A4P1 COL9A2 COMP COMT CRP CRYAB CSGALNACT1 CTNNB1 CTSB CTSS CXCL12 CXCL13 CXCL8
CYBA CYP19A1 DDAH2 DDR2 DEFB104A DEFB104B DEFB4A DIO2 DIO3 DKK1 DMP1 DOT1L EDN1 EFEMP1 EFEMP2 EFNB2 ELAVL1 ELF3 ENG EPAS1 EPHB4 ERVK-18 ESR1 ESR2 ESRRA
F2RL1 FAP FAS FASLG FHL2 FLT1 FOLR2 FOXO1 FOXO3 FPR2 FRZB FTO FZD5 GAS5 GDF5 GHR GREM1 GRP GSTT1 HAPLN1 HBP1 HDAC1 HDAC7 HES5 HFE
HHIP HIF1A HLA-A HLA-B HLA-G HMGB1 HMOX1 HPSE HRH4 HSPA5 HTRA1 IBSP ICAM1 IGF1 IHH IKBKB IKBKE IL10 IL12B IL17A IL18 IL18R1 IL1A IL1B IL1R1
IL1RN IL22 IL33 IL4 IL4R IL6 IL6R IL7 ITGAM ITGB2 ITLN1 JAG1 JUN KCNIP3 KDR KL KLF5 LCN2 LEP LMNA LPAR1 LRCH1 LRP5 LTBP1 MAF
MAPK1 MAPK14 MAPK3 MATN3 MAZ MCAM MCF2L MEFV MGP MIF MIR127 MIR140 MIR146A MIR149 MIR155 MIR181A1 MIR199A1 MIR199A2 MIR21 MIR223 MIR9-1 MMP1 MMP13 MMP2 MMP3
MMP9 MTHFR NAMPT NFATC4 NFKB1 NLRP3 NME8 NOS2 NOTCH1 NR1D1 NUCB2 OLR1 P4HA1 P4HA2 PADI4 PCSK6 PDCD5 PEPD PGF PGK1 PITX1 PLA2G4A PLAU PON1 PPARG
PRDX5 PRG4 PRKCD PRKCZ PRTG PTGDS PTGER4 PTGES PTGS2 PTH1R PTHLH PTPN1 RARRES2 RBFOX1 RELA RETN RHOB ROR2 RSPO2 S100A11 S100A12 S100A4 S100A8 S100A9 SAA1
SDC4 SERPINE1 SETDB1 SIRT1 SLC2A1 SLC39A8 SMAD3 SMURF2 SOCS1 SOD2 SOST SOX5 SOX6 SOX9 SP1 SPON1 SPP1 SREBF2 SULF1 SULF2 TAC1 TACR1 TCF7L2 TENT5A TGFB1
TGFBR2 TGFBR3 TIA1 TIMP2 TIMP3 TIMP4 TLR3 TLR4 TLR9 TM2D3 TMSB4X TNC TNF TNFAIP3 TNFAIP6 TNFRSF11B TNFRSF1A TNFRSF1B TNFSF11 TNFSF14 TPI1 TPSAB1 TRAPPC2 TRIB3 TRPV1
TRPV4 TTR TWIST1 UNC5B UNC5C VDR VEGFA VIM VIP WNT3A XBP1 XCL2 XYLT1 ZFP36
